# dinucleotide repeat insertion binding

Organism: Homo sapiens
Source: Gene Ontology annotations
Aspect: molecular function
Evidence codes: IDA direct assay

Binding to a double-stranded DNA region containing a dinucleotide repeat insertion or a deletion resulting in unpaired dinucleotide repeats.

Genes annotated directly (2):
- MSH2 (mutS homolog 2): contributes to, IDA PMID:8942985
- MSH3 (mutS homolog 3): contributes to, IDA PMID:8942985

Identifier: GO:0032181
Parent terms: is a dinucleotide insertion or deletion binding
